ATF4 (activating transcription factor 4) (part 1 of 2)
Homo sapiens, UniBind robust binding sites

Method: ChIP-seq peaks with a well-placed motif match, within 1000 bases of a transcription start site; from most of the collection's experiments

Genes with a site, most supported first (4724):
CLIC4 S100PBP YARS1 STK40 MRPS15 TSPAN1 TXNDC12 BTF3L4 PHGDH DDR2 TSEN15 TMEM9 ATF3 EPRS1 AL513314.1 DDIT4-AS1 GOT1 GOT1-DT OLMALINC ENSG00000289301 COX6CP5 RCN1 ENSG00000289990 SLC3A2 ENSG00000279243
AP000769.6 BCAT1 ENSG00000255921 RNF41 SHMT2 AC137834.2 COXFA4L2 INHBE ARHGAP9 MARS1 DDIT3 LOC128125814 XPOT SH2B3 SLC7A1 PCK2 WARS1 WDR25 KNL1 CHAC1 NUPR1 AC145285.6 GPT2 SIAH1 HERPUD1
ENSG00000260498 AC126696.1 ANKRD11 MIR6864 MIR6865 SREBF1 EIF1 PLEKHH3 Metazoa_SRP ENSG00000267518 CBX4 AC116025.2 MEX3C NARS1 HSPB6 PROSER3 SLC1A5 LOC124904731 FBXO11 LOC100506235 LOC105369167 MTHFD2 AC073263.2 LOC105373682 AC074286.1
NFE2L2 AC079305.1 AC122136.1 TRIB3 GZF1 CEBPB-AS1 XBP1 ENSG00000235513 SETD5 ENSG00000287774 ENSG00000243280 ANK2 LINC02615 ENSG00000248456 SLC7A11 TARS1 ENSG00000249572 HSPA9 LARP1 BLTP3A ULBP1 MTHFD1L LINC02983 ENSG00000273084 SNORA80D
ENSG00000196295 GRB10 PDAP1 BUD31 EIF4EBP1 SYBU ENSG00000254275 VLDLR VLDLR-AS1 LURAP1L-AS1 IARS1 RGS3 AKNA TBL1X EIF2S3 ISG15 HES4 ENSG00000287828 TNFRSF9 MIR34A ENSG00000226166 CFAP107 CASP9 ENSG00000236698 ARHGEF10L
UBR4 EMC1-AS1 EIF4G3 CDC42 ENSG00000285752 ENSG00000230068 STPG1 SLC9A1 SMPDL3B EIF3I TMEM234 INPP5B ZFP69B ZFP69B-DT KDM4A ENSG00000284989 SLC6A9 LOC107984948 Y_RNA PLK3 ENSG00000227857 NSUN4 EPS15 C8A ENSG00000236341
LINC01748 RPSAP65 ENSG00000233877 MIER1 DEPDC1-AS1 CTH AL606519.1 DNASE2B SYDE2 LMO4 GBP1P1 DPYD-AS1 NTNG1 ENSG00000228076 LINC01397 LRIF1 AL360270.3 CHI3L2 LRIG2 LRIG2-DT ENSG00000225650 ENSG00000232265 VPS45 ENSG00000285184 ZNF687
ZNF687-AS1 ENSG00000285779 RPS27 HAX1 ADAR MIR4258 FLAD1 RXFP4 LINC02772 ENSG00000232879 ATF6 ATF6-DT RNA5SP68 NPHS2 RNU5F-2P AL390718.1 ENSG00000230124 RGL1 ARPC5 COLGALT2 NIBAN1 KLHL12 PPP1R15B ENSG00000288934 FDPSP8
LPGAT1 LPGAT1-AS1 ESRRG CDC42BPA MRPL55 TRIM11 AGT SLC35F3 RPL9P10 AL355472.3 LNCATV ERO1B EDARADD AL356361.2 DESI2 OR2T10 ORMDL1P1 SEPHS1 ENSG00000289585 CDNF HSPA14 MSANTD7 SLC39A12 EIF4BP2 MIR1915HG
MIR1915 SKIDA1 AL513128.3 CREM ZNF22-AS1 ZNF22 ENSG00000236442 ARID5B AC022387.2 HK1 SGPL1 ENSG00000289738 RNA5SP321 AC010163.2 GHITM GLUD1 MINPP1 PTEN ENSG00000233292 KIF20B AL157400.3 FRA10AC1 PLCE1 OPALIN ZDHHC16
EXOSC1 SLC25A28 ENSG00000260475 NOLC1 PCGF6 GSTO2 MIR4482 ITPRIP MXI1 GPAM TRUB1 RNU6-1121P AC063960.1 HMX3 ENSG00000279982 ENSG00000289568 CARS1 AC108448.3 ZNF195 NUP98 PGAP2 OR51E2 OR51C1 ENSG00000289714 TRIM66
ZNF143 ZNF143-AS1 ENSG00000254791 SOX6 ENSG00000213785 DCDC1 LMO2 ALKBH3-AS1 AC087521.3 PHF21A DDB2 CELF1 CNOT12 AP000781.1 ZFP91 ENSG00000255073 ENSG00000280010 ENSG00000255265 BEST1 COX8A ENSG00000256100 PRDX5 SF1 ENSG00000269038 CDC42BPG
ZNHIT2 AP003068.3 ENSG00000278952 NEAT1 AP007216.2 AP000879.2 CLPB ART2BP PAK1 AP003680.1 ENSG00000279438 SMCO4 AP000943.1 ENSG00000255666 ENSG00000271600 DCUN1D5 MTND1P36 MTND2P26 KBTBD3 C11orf65 RNU7-187P OR10S1 AC004672.2 CCND2-AS1 ENSG00000290063
DSTNP2 LRRC23 NECAP1 ENSG00000279865 PHC1 KLRK1-AS1 APOLD1 PYROXD1 SPX LINC02955 SOX5-AS1 AC009318.3 ENSG00000252204 AC025253.2 RPL13AP21 SLC38A1 SLC38A2 SLC38A2-AS1 PRKAG1 RHEBL1 TUBA1A ENSG00000258104 TMBIM6 FAIM2 NR4A1
ENSG00000257808 PCBP2 ATP5MC2 HOXC6 ORMDL2 SARNP TSPAN31 CTDSP2 RAB3IP CNOT2 PRANCR AC025575.1 TPH2 LINC02882 LOC124903074 LINC01619 BTG1 ENSG00000245904 CLLU1 ENSG00000266923 SOCS2 SOCS2-AS1 LTA4H VPS29 ATXN2
ATXN2-AS ERP29 NAA25 RPLP0 PXN-AS1 COQ5 ENSG00000257097 ZCCHC8 AC127002.2 RSRC2 ENSG00000256044 GTF2H3 EIF2B1 ATP6V0A2 ENSG00000280117 AC122688.5 LINC02375 RAN ZNF268 ENSG00000279695 RPS3AP44 N4BP2L2 ALG5 EXOSC8 SLC25A15
LINC01198 AL157369.1 CDADC1 ENSG00000288743 ENSG00000273612 DLEU2 AL137060.3 UTP14C LINC00434 AC000403.1 OBI1 UGGT2 DOCK9 ENSG00000227248 TUBGCP3 CHAMP1 OR11G2 CCNB1IP1 TRAJ12 TRAJ11 TRAJ10 AJUBA ENSG00000289757 ENSG00000257126 LINC03199
PNN PNN-AS1 MIA2 MIA2-AS1 KLHDC1 ENSG00000282885 SOS2 SAV1 ENSG00000289866 PPP1R36 LOC100420096 ZFYVE1 AC005280.1 MIDEAS MIDEAS-AS1 RNU4ATAC14P JDP2 ENSG00000259319 FLVCR2 ENSG00000258578 TTC7B-AS2 AL049839.3 SERPINA3 EML1 ENSG00000258620
SNORD114-1 ENSG00000225746 AL118558.3 ENSG00000289482 TEX22 IGHD2-15 IGHV3-57 NIPA2 ENSG00000224078 RNU6-466P ENSG00000270304 AC013652.2 AC020658.3 KNSTRN RPL9P27 AC073657.1 ATP8B4 AHCYP7 ENSG00000273674 RSL24D1 RFX7 CCNB2 BNIP2 ENSG00000259238 AC103740.2
USP3 FAM219B SIN3A ISL2 ENSG00000259637 DET1 ISG20 NGRN ENSG00000275674 SV2B CHD2 NR2F2 ENSG00000260803 NPRL3 NTHL1 TSC2 ECI1 PAM16 RN7SL743P HAPSTR1 AC007014.2 COQ7 COQ7-DT LYRM1 DCUN1D3
ERI2 IL21R ENSG00000247735 ENSG00000261416 PRR14 ENSG00000280211 AC026471.4 ARMC5 AC026471.1 ENSG00000245694 AC012181.1 AC012181.2 CNOT1 ACD PARD6A AARS1 DDX19B PKD1L3 AC002044.1 CLEC3A PKD1L2 ENSG00000279021 COTL1 PIEZO1 CDT1
DOC2B NXN SERPINF1 RN7SL774P PELP1 PELP1-DT SPICP3 ENSG00000288748 ENSG00000288929 KDM6B PER1 PFAS RNU6-862P ENSG00000260328 AC104024.3 ENSG00000290858 NF1 ENSG00000265118 UTP6 AP2B1 TAF15 AC015849.2 SOCS7 RNA5SP441 LINC00974
KLHL10 COASY BRCA1 NBR2 NBR1 ENSG00000267002 ENSG00000267340 HDAC5 ENSG00000267634 KPNB1 AC036222.1 HOXB9 CALCOCO2 TOM1L1 VEZF1 BCAS3 NOL11 KPNA2 MAP2K6 ENSG00000267653 KCNJ2 NUP85 SNHG16 AC015802.4 SEPTIN9
USP36 RPTOR ENSG00000289764 P4HB PYCR1 ENOSF1 ABHD3 AC103987.2 RBBP8 AC090912.1 MIR4741 AC015563.1 MIR3975 AC055840.1 SKA1 POLI ENSG00000277324 PMAIP1 CNDP2 ZNF516-AS1 WDR18 APC2 TCF3 SLC39A3 ENSG00000267001
SGTA FUT3 NDUFA11 VMAC ENSG00000267314 ENSG00000267740 ENSG00000268742 TIMM44 AC010336.8 ZNF414 DNASE2 AC020934.2 ENSG00000267598 BRME1 CC2D1A HACL2 TPM4 GDF15 MIR3189 AC092067.1 LINC00662 CEBPG KCTD15 FXYD5 TMEM147-AS1
ZNF566 ZNF566-AS1 PAF1 MED29 PLD3 C19orf47 ENSG00000271299 AC005392.1 ZNF575 ZNF155 FOSB CCDC9 AC008532.1 ENSG00000259108 SULT2B1 FGF21 BCAT2 RPL13A KCNC3 NR1H2 SMIM47 AC010325.2 NLRP12 AC010327.5 HSPBP1
BRSK1 ZNF460 ZNF460-AS1 CHMP2A RPL23AP79 GRHL1 AC012506.2 ENSG00000217643 LOC105374378 LCLAT1 BIRC6-AS2 ENSG00000196085 PREPL CAMKMT RHOQ ATP6V1E2 ENSG00000226702 ENSG00000233723 AC012368.1 SLC1A4 APLF FBXO48 RN7SL604P LINC01816 RNU6-105P
TET3 MAT2A MRPL35 ENSG00000283270 ENSG00000235186 MIR3127 RPL31 AC016738.1 ANAPC1 ENSG00000226856 PLEKHB2 MCM6 ENSG00000277444 ENSG00000276706 KIF5C ENSG00000228837 ERMN UPP2 AC013731.1 ERICH2 ENSG00000234350 ENSG00000232555 ENSG00000232788 PDK1 ENSG00000225205
DNAJC10 CALCRL PMS1 ORMDL1 AC005540.1 ENSG00000233766 ENSG00000290905 MTND5P31 RPL13AP12 NBEAL1 KLF7 RPL9P14 RPE FN1 ENSG00000230695 ENSG00000287498 ENSG00000228909 ENSG00000290000 CUL3 RHBDD1 ENSG00000290086 RNU1-31P HDLBP SEPTIN2 ENSG00000220804
AL356414.1 PRNP LOC128706665 AL078587.2 CBFA2T2 EIF2S2 MTCL2 SNHG35 AL118522.1 SEMG1 EPPIN ENSG00000289895 LOC105372640 SPATA2 RNF114 ENSG00000275958 RNU4ATAC7P YTHDF1 HSPA13 ENSG00000234340 LTN1 AP000254.2 URB1 ENSG00000256073 GART
HLCS HLCS-AS1 SH3BGR ABCG1 PTTG1IP C21orf58 CECR2 LINC01634 SPECC1L SPECC1L-ADORA2A SNRPD3 GUCD1 GGT1 LRRC75B ENSG00000231933 C22orf31 RNU6-338P ENSG00000236054 MB APOL6 MICALL1 MIEF1 MIURF MRTFA EP300
MIR1281 PMM1 SREBF2 PACSIN2 TTLL1 ENSG00000214727 ADM2 KLHDC7B RAD18 ATG7 AC022001.2 ENSG00000287059 CCDC174 DPH3 OXNAD1 PP2D1 ENSG00000229468 LINC01980 GLB1 TMPPE CLASP2 RPSA SNORA6 RTP3 LRRC2
NME6 ARIH2 ARIH2OS MON1A POC1A PBRM1 ESRG PDHA1P1 AC098479.1 RN7SL863P ATXN7 FOXP1 AC112219.1 AC017015.2 LOC102723364 FILIP1L ZBTB11 ZBTB11-AS1 RPL24 ENSG00000244119 MTND3P6 MTCO3P35 MTATP6P22 CD96 FBXO40
CSTA RAB7A AC108673.3 AC097105.1 ATP2C1 PCCB IL20RB CEP70 MRPS22 AC010181.2 SLC25A36 ZBTB38 U2SURP PLSCR4 ENSG00000271711 SIAH2 ENSG00000289005 ENSG00000242151 MME SLC33A1 ENSG00000284952 LOC105374174 AC092944.3 SKIL TNIK
ENSG00000279673 RNU6-348P ENSG00000241946 TTC14 AC092953.2 LAMP3 EHHADH-AS1 ENSG00000229704 IGF2BP2 ENSG00000283390 ENSG00000197099 SNORA63 SNORA4 RTP1 BCL6 ENSG00000289331 ENSG00000290021 KIF3AP1 ACOX3 TRMT44 CPEB2-DT ENSG00000250039 LIAS RPL9 LINC02265
NSUN7 COMMD5P1 ENSG00000250815 AC069307.1 AC013724.1 ENSG00000250642 ENSG00000249985 AC021146.12 SULT1E1 COX18 ENSG00000289379 LIN54 SMARCAD1 SMARCAD1-DT RPL34 RPL34-DT SEC24B-AS1 LOC105377366 TIFA SYNPO2 AC078850.2 SCLT1 C4orf33 CLGN SMAD1-AS2
TRIM2 ENSG00000288637 PLRG1 ETFDH C4orf46 ENSG00000248552 ENSG00000270960 CLCN3 SCRG1 ENSG00000288025 IRF2 IRF2-DT AC099343.4 SRD5A1 CCT5 ATPSCKMT LINC02212 DNAH5-AS1 AC114930.1 SUB1 RNU6-1190P AC008875.3 NIM1K TMEM267 AC114956.3
MRPS30 MRPS30-DT PELO-AS1 GPX8 PIK3R1 ENSG00000249352 CENPH ENSG00000280187 AK6 RAD17 TAF9 MAP1B ENSG00000285804 LINC01333 ZBED3 ZBED3-AS1 PDE8B JMY AC026726.1 MEF2C ENSG00000272523 ENSG00000289260 CDKL3 UBE2B ENSG00000273345
LOC107986453 ETF1 ENSG00000289155 SRA1 PCDH12 SPRY4 LINC01844 KCTD16 LARS1 GRPEL2 ENSG00000285736 IRGM LOC124900203 MAT2B ENSG00000229119 TENM2 LOC105377730 ENSG00000279821 FAM193B ENSG00000272459 PROP1 CANX HMGB3P22 RACK1 TUBB2B
ENSG00000288840 SYCP2L SMIM13 ENSG00000219314 H2BC15 H2AC15 TCF19 NFKBIL1 ATP6V1G2 ATP6V1G2-DDX39B PRRC2A ENSG00000289375 WHR1 DXO AGER ENSG00000235040 ILRUN ARMC12 ENSG00000232909 LAP3P2 ZFAND3 MIR6780B GTPBP2 SUPT3H ENSG00000270382
DST BEND6 OGFRL1 MIR4282 IRAK1BP1 UBE2J1 ENSG00000218730 AL157378.1 ENSG00000220505 ENSG00000213177 ENSG00000272476 TUBE1 FAM229B DSE TSPYL4 ENSG00000277408 NCOA7 NCOA7-AS1 PDE7B-AS1 ENSG00000218499 NHSL1 AIG1 ENSG00000229017 ENSG00000229036 ENSG00000289045
LOC100421330 IGF2R AL133538.1 RPS6KA2 AC093627.3 COX19 AP5Z1 RPA3 TAS2R2 SNX13 ENSG00000279048 ENSG00000290069 TRA2A CYCS TAX1BP1 TAX1BP1-AS1 CREB5 ENSG00000290103 FKBP9 BBS9 RNU6-575P NUDCD3 SUN3 FIGNL1 ENSG00000290114
RABGEF1 ENSG00000235243 DMTF1 DMTF1-AS1 ASNS CCZ1P1 MIR3609 AC073842.1 FIS1 ENSG00000233025 ENSG00000242154 AC004917.1 IFRD1 LOC128031837 ENSG00000288640 ENSG00000279086 AC073323.1 ASB15 ASB15-AS1 RNU6-11P SPAM1 SSMEM1 ZC3HAV1 NDUFB10P2 SSBP1
WEE2-AS1 TAS2R39 XRCC2 RNF32-AS1 MIR7160 TNKS AC079200.1 LONRF1 RPL9P20 LOC100128993 SLC39A14 CHILL1 ENSG00000259196 SMIM18 RNU5A-3P AC068672.3 ADAM9 TM2D2 RPL17P30 AP3M2 ENSG00000253843 TGS1 TMEM68 CSPP1 SLCO5A1
AC009446.1 DSTNP3 ZBTB10 ENSG00000254151 CHMP4C OSGIN2 RNU6-925P RAD54B OXR1 EIF3E TRPS1 ENSG00000253819 NSMCE2 WASHC5 LINC00861 SOD1P3 LRATD2 ENSG00000253438 ENSG00000261220 ENSG00000253196 OPLAH MROH1 BRD10 MIR4665 FREM1
AL512643.2 PSIP1 NDUFB6 TMEM8B HINT2 ENSG00000289159 QNG1 AL353150.1 SECISBP2 BX470209.2 NFIL3 NINJ1 PTPDC1 ENSG00000237212 ANP32B INVS TMEM268 LOC107987014 C5 RNY1P15 ENSG00000289285 SH2D3C SH3GLB2 PTPA LOC124900275
TMEM250 CARD9 ENSG00000289701 SEC16A PHPT1 ENSG00000288873 TMSB4X LINC02154 CLTRN ENSG00000285602 CA5BP1 INE2 CHP1P3 MAP7D2 RPS6KA3 KLHL15 ENSG00000236828 SYTL5 TBC1D25 VN1R110P KDM5C UBQLN2 SPIN3 PJA1 ENSG00000224208
OGT GCNA PHKA1 DDX3P2 TENT5D CSTF2 ZMAT1 PAK3 ALG13 LOC124900490 DOCK11 KIAA1210 RNF113A NDUFA1 CUL4B MCTS1 RPL21P133 PLAC1 ENSG00000291054 LINC00632 SLC45A1 TARDBP E2F2 RPL27P4 KHDRBS1
AK2 SNORD38A SNORD38B ZFYVE9 C8B PATJ ENSG00000271200 SNORD45B ENSG00000233333 GBP5 AL391497.1 TRMT13 SASS6 LOC101928334 AC099567.1 STRIP1 LOC105378895 DDX20 LOC101928718 TRIM33 BCAS2 LOC124904669 ENSA LOC112268239 TMOD4
TUFT1 AL365436.2 RPLP0P4 CHTOP ENSG00000271853 AL162258.2 GBA1 DUSP23 PEA15 NOS1AP AL390856.1 LINC00862 ENSG00000228067 AC092803.1 AC092803.4 MIA3 PYCR2 ENSG00000255835 B3GALNT2 LOC100130331 EXO1 ZBTB18 AL590483.2 DRC8 RPL7AP82
TAF3 PROSER2 PRPF38AP2 PLXDC2 LOC124902388 RNU7-22P ENSG00000213724 ENSG00000226200 MYPN ENSG00000289592 DDIT4 ADK RPS7P9 BMPR1A AL391704.2 ENSG00000236493 ENSG00000232805 NT5C2 PDCD11 ATP5MK ENSG00000203497 LRRC56 LOC644169 ENSG00000254712 IPO7
LINC02683 ANO3 NAT10 RN7SL652P TIMM10 MED19 LOC105369329 RASGRP2 TALAM1 AP001972.2 RAB30 RAB30-DT ENSG00000280430 CEP57 RPS6P17 ALKBH8 RNU6-1107P AP000462.1 UBE4A SC5D PKNOX2 PKNOX2-DT CDON AC005293.1 CCND2
ENSG00000285901 TNFRSF1A NOP2 C1RL-AS1 ENSG00000288954 MIR614 EEF1A1P4 AC087235.2 PRICKLE1 AC009248.3 RPAP3 ENSG00000257433 SP1 AC034102.8 LRP1 STAT6 MIR616 CYP27B1 ENSG00000256664 CPM AC138331.1 NAV3 PAWR METTL25 CCDC59
RN7SL483P AC063947.1 SPIC AC007649.1 SART3 HRK ENSG00000256311 ENSG00000280138 GJB6 SAP18 LOC124900339 MIPEPP3 LOC101928764 ENSG00000235115 LINC00365 FRY ENSG00000237637 BRCA2 ZAR1L SOHLH2 RFXAP MRPS31P5 ENSG00000289644 ENSG00000261553 AL160159.1
ENSG00000289204 ENSG00000234168 AL137246.2 NALF1 AL355810.1 HNRNPC TRD-AS1 TRAJ59 TRAJ58 NFKBIA AL133304.1 GEMIN2 KLHL28 RN7SL2 AL627171.1 FRMD6 ACTR10 TIMM9 KIAA0586 DACT1 SIPA1L1-AS1 LINC02288 FBLN5 NSMCE3 AC113146.1
SNAP23 AC023906.3 ENSG00000279683 LIPC APH1B CLPX LRRC49 LARP6 ENSG00000237550 AC087284.1 AC015722.1 LINC02124 RNU1-125P NAA60 HMOX2 NMRAL1 PARN ENSG00000280429 PLK1 BCL7C AC135048.2 STX4 OGFOD1 NUDT21 MIR138-2
RNU6-1110P PDF FCSK ENSG00000279412 ATXN1L AC009087.1 ZFHX3 MON1B PITPNA HASPIN ENSG00000262495 DLG4 MYH4 AC093484.4 ENSG00000277108 SNORD49A ALDH3A2 DHRS7B RPS16P8 ENSG00000265453 SLFN12L KRTAP2-4 MTCO1P40 RNF126P1 LGALS3BP
CARD14 YES1 LOC105371956 DLGAP1-AS6 AP005264.3 SPIRE1 ENSG00000267088 RPLP0P11 FECH NEDD4L ZNF532 VPS4B CDH19 MIR5011 AC068112.1 RPS2P6 CIRBP MAP2K7 AC010336.1 HNRNPM AP1M2 ENSG00000269787 RPL9P32 FFAR3 PSMD8
CIC ZNF227 DMWD SYMPK ZC3H4 LMTK3 SPHK2 AC022154.1 PPFIA3 C19orf73 SCAF1 C19orf48P AC010327.7 EPN1 ZNF419 ENSG00000268107 RNASEH1 RNASEH1-DT ENSG00000286905 RN7SL832P MIR3681HG LOC105373440 AC012506.3 ENSG00000229593 CCDC121
GPN1 TRMT61B RNU6-951P SRSF7 GEMIN6 ENSG00000229692 LINC01913 RNU4-49P NRXN1 LOC105369165 XPO1 TTC31 CCDC142 ENSG00000233872 ENSG00000228225 IMMT AC009309.1 EIF2AK3 EIF2AK3-DT ENSG00000232931 ACTR1B CHST10 SLC35F5 R3HDM1 LRP1B
AC079584.2 KCNJ3 AC061961.1 AC096589.1 RPL7P61 PPIG NRAL AC092162.2 OSBPL6 PPP1R1C ENSG00000289698 ENSG00000240761 CMKLR2 MIR5702 ITM2C ENSG00000235013 HDAC4 HDAC4-AS1 ENSG00000220256 KIF1A CRLS1 ENSG00000236388 BLCAP SERINC3 ZNF334
ENSG00000228663 ZNF217 ENSG00000241721 ENSG00000273812 ENSG00000289634 MIR99AHG AP001172.2 KRTAP7-1 OLIG2 GET1 AP000365.1 IGKV3OR22-2 ZNF280B IGLV3-7 GRK3 GRK3-AS1 AL008638.6 INPP5J LARGE1 Z98749.1 SNORD13P1 ENSG00000227370 NDUFA6-DT AL031595.2 VGLL4
RPL32 ENSG00000290932 ZNF385D ENSG00000289279 TRAK1 SACM1L ENSG00000230530 MAP4 PCBP4 ABHD14B ENSG00000272762 FAM107A RIOX2 ENSG00000242573 NXPE3 NFKBIZ ZBTB20-AS5 AC022336.2 DAGARR SEC61A1 MBD4 IFT122 ENSG00000249020 ENSG00000242390 RNA5SP144
LINC01327 LRRC31 PEX5L PARL RPSAP31 ENSG00000283765 OSTN ZNF721 ABCA11P AC147067.1 EVC2 KIAA0232 TBC1D14 AC097382.3 SLC2A9-AS1 ENSG00000289902 TMEM156 UGDH-AS1 UCHL1 UCHL1-DT OCIAD1 SEPTIN11 ENSG00000289586 FRAS1 MAPK10
PTPN13 C4orf36 ENSG00000249755 MTND1P19 GRID2 ENSG00000227118 ENSG00000248740 ENSG00000252136 PPA2 AC093765.4 ENSG00000249302 TBC1D9 ENSG00000273472 SMAD1 ENSG00000249623 ENSG00000229204 AC074254.2 RNU6-335P AC084871.1 SLC25A4 SORBS2-AS1 LOC105377603 TRIML2 AC012640.1 ENSG00000250106
RPL9P17 PRLR NADK2 SLC1A3 AC010425.1 AC091860.2 PLPP1 DDX4 RNU6-294P ERBIN ENSG00000271714 ANKRD31 RNA5SP186 ENSG00000248909 RNU6-211P ENSG00000287180 EFNA5 ENSG00000248295 PRR16 ENSG00000240058 AC010424.3 KDM3B PCDHB15 ENSG00000213488 AC010251.1
STK32A MIR1294 RNU2-48P LOC102546299 HNRNPH1 SNORD96A SERPINB6 TUBB2A AL034376.2 ENSG00000217746 TMEM14B ENSG00000272162 AL139807.1 AL022724.2 GFOD1 LNC-LBCS SOX4 GPX5 TRIM39 TRIM39-RPP21 MAD2L1BP VEGFA LOC100420052 RPL36P10 RPL9P18
AL136164.1 PNRC1 FYN FYN-DT HDDC2 TRMT11 CENPW ENSG00000236703 ENSG00000237494 AL033504.1 RAET1E-AS1 PLEKHG1 RGS17 AL355297.3 SRP72P2 SUN1 AC011287.1 RNA5SP227 LOC100506236 GARS1 AC007349.1 ENSG00000106540 ABCA13 CHCHD2 ENSG00000232546
POM121 DTX2 AC005522.1 TAC1 LOC124900245 LOC105375448 FOXP2 ENSG00000004866 RNU6-517P ENSG00000292309 NRF1 KLHDC10 RPL17P28 BRAF AGK-DT TRBV8-1 ENSG00000239944 TRBV5-5 ENSG00000286171 AC073140.2 LOC124900247 FAM167A MIR3926-1 MIR3926-2 CCT3P1
SLC7A2-IT1 AC124242.3 PSD3 LOC105379311 STC1 ELP3 RBPMS RBPMS-AS1 ENSG00000253232 LETM2 SLC20A2 POMK TCEA1 COPS5 LY96 GDAP1 SNX16 LINC02235 AC037450.1 LINC02845 KLF10 CTHRC1 ENSG00000253271 MAL2 ENPP2
HAS2-AS1 ENSG00000181135 RN7SL849P LINC01235 ENSG00000236857 MLLT3 AL357614.1 PRSS3 HSD17B3-AS1 ENSG00000286243 SLC25A25 PLCXD1 STS ASB11 SCML2 ENSG00000275800 RNA5SP501 PRRG1 ENSG00000250349 ENSG00000231566 ENSG00000215286 RBM3 AC115618.1 WDR45 ENSG00000288053
CLCN5 MIR676 ENSG00000230187 CHIC1 MAP2K4P1 JPX ENSG00000274430 ENSG00000276784 ZNF711 SATL1 ENSG00000270745 MORF4L2 MIR766 ENSG00000228372 AL109653.3 MPP1 SPRY3 LINC01646 ENSG00000232912 RERE LINC02606 RNU5E-1 AL021155.5 ENSG00000289380 PLA2G2C
RNU7-200P ID3 ELOA AUNIP AL033528.2 HMGN2 TMEM222 SESN2 PEF1 ENSG00000235790 AC114488.3 MTF1 ENSG00000229213 ENSG00000232467 TTC39A RN7SL290P ZYG11B JUN ENSG00000290013 ITGB3BP EFCAB7 LRRC53 NSRP1P1 SPATA1 GNG5
F3 ENSG00000288736 AHCYL1 RPS15P1 SIKE1 RNVU1-4 AL592494.1 RPRD2 ANXA9 AL162591.2 OR10J4 PFDN2 NIT1 HSD17B7 TIPRL ENSG00000229612 LOC100422549 C1orf105 PRDX6-AS1 ANGPTL1 ENSG00000287808 ENSG00000226196 BRINP3-DT AL391645.1 B3GALT2
DENND1B LOC105371689 PIK3C2B UTP25 RNU5A-8P MIR194-1 ENSG00000227925 HHIPL2 AC138393.3 SEPTIN7P13 ENSG00000221406 LINC01132 ENSG00000272195 ENSG00000278419 CAMK1D ENSG00000289395 ENSG00000228330 PPIAP30 PRTFDC1 AL512598.1 ENSG00000285859 ENSG00000213778 CUL2 MTND1P18 ASAH2
SUPV3L1 AL512656.1 USP54 TNPO1P1 ANKRD22 CEP55 ENSG00000237885 MIR6507 BORCS7 ENSG00000270316 AL358790.1 AL136368.1 ADRB1 ATE1 JAKMIP3 STK32C AP2A2 C11orf40 LOC124902827 EIF4G2 LOC101928053 TEAD1-AS1 LINC02682 RPS13 FIBIN
MIR8087 PAX6 EHF HNRNPKP3 ATG13 HARBI1 CKAP5 OR4C4P OR5D13 DTX4 OR4D9 RPLP0P2 MYRF-AS1 MAP4K2 SYVN1 ENSG00000289259 MUS81 CFL1 RPS6KB2 PGM2L1 AP001372.1 AP001085.1 MIR548AL TSKU ALG8
KCTD21-AS1 NARS2 ANKRD42 CREBZF ENSG00000279836 ENSG00000255039 EXPH5 ENSG00000254638 ENSG00000212397 ZW10 MIR4493 OR8F1P GLB1L3 ENSG00000289399 EMG1 PHB2 ENSG00000290146 CLEC6A RIMKLB A2M GABARAPL1 ENSG00000255958 WBP11 C12orf60 AC087239.1
ENSG00000289928 AC009509.2 KIF21A RPL30P13 AC012038.1 LOC124903092 ENSG00000258017 AC025154.1 EIF4B PRR13 ENSG00000257379 SCAT2 OR6C70 MYL6 MYL6B-AS1 ENSG00000274823 TSFM LINC03235 HMGA2-AS1 MIR6502 RAB11AP2 ENSG00000252850 LOC105369885 NUDT4 ALDH1L2
APPL2 POLR3B RFX4 TMEM263 AC007570.1 ALDH2 ENSG00000257658 PTPN11 RPL36P15 FBXO21 OGFOD2 ABCB9 ENSG00000256028 AC068790.4 ENSG00000265061 MTUS2-AS2 SPART-AS1 SPART MRPS31 ENSG00000231404 ENSG00000176124 RPL5P31 ENSG00000250299 ENSG00000273784 PCDH17
RPL7P44 GPR180 LDHBP1 ENSG00000229723 OSGEP APEX1 TRAV30 ENSG00000270433 ENSG00000290642 ENSG00000289973 G2E3 RNU6-8 SRP54 MBIP AL132857.1 ENSG00000258487 ENSG00000214900 AL365295.2 GCH1 LINC00216 ESR2 AKAP5 ZBTB25 ZBTB1 RDH11
ZFP36L1 AC004817.2 ENSG00000279594 TMED10 AL691403.2 ENSG00000258752 TTC7B-AS1 TRIP11 IGHV1-3 ENSG00000273894 MIR4508 LINC01852 BCL2L10 CGNL1 PCLAF ENSG00000259316 DENND4A C15orf61 IQCH-AS1 ENSG00000260657 KIF23-AS1 RPLP1 THAP10 PSMA4 ZFAND6
PDE8A LOC105370987 ENSG00000259275 SPATA41 CRAMP1 HCFC1R1 THOC6 ENSG00000263212 DNAJA3 AC012676.3 ENSG00000241932 RNU6-213P SCNN1B LOC105371143 DCTPP1 RUSF1 RUSF1-DT AC007728.3 AKTIP CES5A ENSG00000261439 BBS2 ENSG00000288753 TIMM22 TLCD2
ENSG00000212163 MNT ARRB2 PIRT ENSG00000284876 ENSG00000251537 AC005324.5 SNORD65 ENSG00000280198 AC127537.1 USP22 TUFMP1 ATAD5 RPS17P3 CCL18 CASC3 CDC6 NT5C3B STAT3 IFI35 RND2 ENSG00000279602 LSM12 MBTD1 ENSG00000279743
ENSG00000243058 NOG LOC124904154 DHX40 ENSG00000280852 APPBP2 ENSG00000259349 TANC2 AC005972.3 RAB37 SEC14L1 CYTH1 ENSG00000280351 MAFG MILIP MYL12B NDUFV2-AS1 LDLRAD4 LOC105372035 MIR3929 DYM C18orf32 AC100778.3 MIR1539 RPL31P9
RNF126 POLR2E SBNO2 CIRBP-AS1 ZNF57 CHAF1A GPR108 MIR6791 MRPL4 RAVER1 AC114271.1 ILF3 ILF3-DT ECSIT RFX1 AC022098.4 CIST1 PDE4C COPE DDX49 ATP13A1 ZNF682 ZNF730 ZNF726 AC011524.2
LINC00906 ZNF536 LINC01531 U2AF1L4 ENSG00000188223 PSENEN ENSG00000267120 YIF1B ENSG00000269519 HNRNPUL1 PRR19 ZNF221 TRAPPC6A BLOC1S3 PPP5C ELSPBP1 AC008655.1 JOSD2 ENSG00000269021 ZNF577 ZNF649-AS1 ENSG00000189348 AC020922.4 ZSCAN5DP ZNF582
ZNF582-DT VN1R1 ENSG00000230515 LOC101929510 GACAT3 ASXL2 RAB10 ENSG00000231655 GTF3C2 GTF3C2-AS2 PPP1CB LOC100505774 CLIP4 SLC30A6 SLC30A6-DT CALM2 ENSG00000273269 ACYP2 ENSG00000289065 ENSG00000290118 RPL11P1 NFU1 EXOC6B MOGS AC005041.5
REG3A AC011754.1 SH2D6 AC062037.3 KDM3A CHMP3 IGKV2-4 IGKV1D-42 LOC124900516 CHCHD5 ACTR3 ACTR3-AS1 AC068282.2 AC114763.2 MTND1P27 ENSG00000231567 ENSG00000231758 MTCYBP9 MTND6P9 NR4A2 TANK ENSG00000224467 DHRS9 SSB DLX1
ENSG00000237655 ZNF385B NUP35 OSGEPL1 OSGEPL1-AS1 LINC01827 CATIP-AS2 ENSG00000279964 AGAP1-IT1 AC064874.1 LAMP5 AL353612.1 SNX5 RPL24P2 AL121772.3 VN1R108P TP53INP2 ARHGAP40 ZHX3 YWHAB AL008725.1 TNNC2 SNX21 PLTP PARD6B
ADNP ADNP-AS1 ENSG00000234821 ENSG00000275437 BTG3-AS1 AP000432.1 AP000855.1 ENSG00000271486 KRTAP19-3 ZBTB21 ZNF295-AS1 SLX9 LINC01547 RPS10P30 LHFPL7 KIAA1671 MORC2 RFPL3S Z82244.1 ENSG00000287236 GTSE1-DT AL034546.1 NCAPH2 LMF2 AC090946.1
THRB ENSG00000228791 AZI2 ZCWPW2 CBX3P10 C3orf86P LARS2 LZTFL1 AC099782.2 DHX30 SHISA5 P4HTM LOC124909376 IMPDH2 AC137630.3 GLYCTK NISCH EBLN2 GBE1 ENSG00000241738 PCNP DIMT1P1 ENSG00000244720 RNA5SP138 WWTR1
WWTR1-AS1 RNF13 STRIT1 KCNAB1-AS1 SOX2-OT ENSG00000231770 FAM43A RNU6-621P NELFA PI4K2B SLC30A9 TXK MRPL22P1 ENSG00000236562 LOC101927237 ENSG00000248635 ENSG00000198277 ENSG00000250877 AC110760.1 RCHY1 THAP6 MRPL1 NKX6-1 ENSG00000250202 MTTP
TRMT10A SEC24B ALPK1 GTF2IP12 ENSG00000291203 EXOSC9 LINC01091 PLK4 JADE1 EEF1A1P35 AC109927.2 NOAZFP INPP4B AC097658.3 LRBA-AS1 TMEM154 AC093599.1 AC079298.1 FGG FSTL5 GPM6A LRP2BP-AS1 ENSG00000177738 ENSG00000251131 C5orf34
AC114956.1 CDC20B MIR449C CENPK NLN SGTB ENSG00000249183 BDP1 AC008972.1 HOMER1 ENSG00000251001 CETN3 CETN3-AS1 AC026780.1 AC008840.1 LOC101930276 ARL14EPL LOC107986375 LOC124900192 CEP120 LMNB1 LMNB1-DT ENSG00000283782 CDC25C ENSG00000120709
SPATA24 CYSTM1 EIF4EBP3 ZMAT2 ENSG00000250515 LINC01932 RPS15P6 FBLL1 STC2 RPS20P17 ENSG00000250999 TRIM7 NQO2-AS1 AL138831.2 ENSG00000288904 ENSG00000237786 NUP153 ENSG00000272269 CDKAL1 H4C8 ENSG00000289447 POLR1H POLR1HASP ENSG00000278773 LINC02569
